Signature: Lung_not_cancer_Geraci01_18genes
Species: Homo sapiens
Database: GeneSigDB
Description: Table 2. Concordant Expression of Sporadic PPH and FPPH
Versus Normal Lung Tissue
Tissue: Lung not cancer
Study organism: Human
Platform: affy_HuGeneFL
Source paper: PMID 11282888, Table21

Genes (17):
APOE CAV1 DENND2B GAS6 GDF10 GSTT1 KLF4 METAP2 NDN NREP PPP3CB RARS1 RPA1 SERPINB1 THBD TNFAIP2 TSPAN8
